Nucleolus
Homo sapiens, Harmonizome dataset COMPARTMENTS Curated Protein Localization Evidence Scores 2025

A small, dense body one or more of which are present in the nucleus of eukaryotic cells. It is rich in RNA and protein, is not bounded by a limiting membrane, and is not seen during mitosis. Its prime function is the transcription of the nucleolar DNA into 45S ribosomal-precursor RNA, the processing of this RNA into 5.8S, 18S, and 28S components of ribosomal RNA, and the association of these components with 5S RNA and proteins synthesized outside the nucleolus. This association results in the formation of ribonucleoprotein precursors; these pass into the cytoplasm and mature into the 40S and 60S subunits of the ribosome. (Gene Ontology, GO_0005730)

Link: http://amigo.geneontology.org/amigo/term/GO:0005730
Set type: cellular component
Association: protein-cellular component associations by integrating evidence from manual literature curation
Measurement: association by literature curation

Genes (892):
POLR2H, RNF20, SRP19, PNMA1, LAS1L, CDKN2A, TERT, ABL1, RBM4B, PRMT2, GCFC2, WRN, WDR43, POLR2K, PIH1D1, ARL4A, CDK8, RPL11, NEK11, MORF4L2, RBPJ, NOX4, ISG20, PPP1CC, RPS25,
PHF2, TP53, TAF1A, APEX1, TOP2B, PRKDC, KLK6, PANO1, SDCBP2, BLM, ZPR1, CCND2, PML, DDX18, PHF8, METTL18, POLR1A, CTCF, POP5, NOL3, ALKBH2, MYC, NOL9, RPS7, NOC2L,
WDR75, RBM19, ARFGEF1, OASL, ZCCHC4, USP17L29, ZFP69B, RPS13, USP17L26, JMJD6, NCAPG, TBP, HABP4, PARN, IPO5, ATM, AK8, STAU2, CBFA2T3, PIN4, RBBP6, RPP14, RPS10, RPS14, RPS19,
UTP20, DEDD2, CIAPIN1, PA2G4, GEMIN4, MCRS1, POLR2E, POLR2L, CEBPA, USP17L28, ERI1, SBDS, USP17L27, USP17L24, MBD4, USP17L25, POLA1, ENDOV, CLEC3B, PLSCR1, BYSL, NSUN2, CERKL, VCX, MDFIC,
PNO1, RRS1, XRCC6, STK35, XRCC5, XRCC1, BEND3, POLR1H, DDX27, MDM2, ILF2, MRM2, CAPN3, HRNR, MACROH2A1, NOM1, CDPF1, FMR1, KIF20B, KAT5, EEF1A1, FBXW7, PUM3, GTF2H5, UTP25,
TRAIP, SPNS1, ZNF367, WDR12, ZNF655, MEAF6, POLR1F, TSPYL2, DHX37, RRP9, SIRT7, ADARB1, RPS6, EIF6, FMN2, RBM4, PLK3, ZNF346, USP17L30, ACTR6, TCIM, RAN, NRDE2, POLGARF, RPS3,
RPS9, BOP1, WDR55, METTL22, WDR82, SIX1, GOLGA3, MCM10, CAMK4, BNIP2, NPM3, SRSF5, CHCHD1, COX10, ZNF202, KIF2B, FAM32A, PNKP, ZNF207, CUTC, LDOC1, NPM1, DUX4, RPS6KA6, NOC4L,
SRP68, MAGED2, P3H4, ZNF354A, FOXL2NB, ATP8B2, TAF1D, DTL, RRN3, TAF1B, ZNF16, TRIM41, PLK4, DIMT1, SDHAF2, ZNF506, GTPBP4, NVL, NUAK1, RPS6KA3, RNF213, ABCC4, MED27, PARP2, ZCCHC9,
ZCCHC7, PARP10, BAZ1B, ZBTB33, STAG3, CD2BP2, PAX9, PAX5, SLBP, ARHGAP32, EEF1E1, NAA10, UBE2N, NIP7, DNTTIP2, AGTPBP1, SAP30L, FOXI1, GJB4, TRA2A, DNTTIP1, RPS19BP1, PEX14, HSD3B2, HSD3B1,
VRK1, RPL13A, APTX, VRK3, SLC30A5, SIRT2, FANCD2, IMP4, SCN5A, APEX2, UBE2T, NOL7, NOL4, NOL8, HAUS7, EBNA1BP2, RPP38, ESRRA, DUSP11, EPC1, RPL34, PRMT7, RPL35, PRMT6, THAP2,
ZEB2, TSG101, OSBP, CD1E, DDB1, MTDH, GNL2, GNL3, DEDD, N4BP1, ZNF554, RPL36, PCDH1, CPNE3, FOXA1, RPL23A, UTP15, NHEJ1, ATXN1, ATXN3, NF2, RNF169, PKMYT1, CASP2, CASP1,
DOCK4, SMUG1, SUZ12, IER5, ATF3, TUT1, ZFY, SENP3, MKI67, SRSF9, LDB2, RPL26, RPL27, PES1, SRPK2, TOP1, CEP85, HJURP, L3MBTL3, KAT6A, RPL23, SNRNP35, ACSL5, RAD17, RBL2,
IKBIP, NOC3L, CCDC137, AKNA, SF3B1, BATF3, EMG1, ABHD14B, AATF, RPF2, RPF1, METTL5, METTL1, PRKRIP1, RAI14, ARFIP2, DDX11, VCX3A, POP7, TXNRD1, POU2F3, PAF1, TAF1C, TAF13, RPS27A,
RMP64, MRPS31, SPC24, ANAPC11, MBIP, VCX3B, CC2D1A, SMIM44, H1-5, RBIS, RETREG1, GON7, TENT4B, WASHC2A, RARS1, H1-10, PIMREG, STN1, HTD2, WASHC2C, SHLD3, NLRP2B, DYNLT4, INKA2, CILK1,
BMAL2, AOPEP, BUB1B-PAK6, REXO5, DCAF1, JPT1, UTP4, PYM1, CD2AP, MAP3K14, STAT1, NIN, SAPCD2, BRIX1, RCAN2, NOP53, POLR1G, SNU13, GET3, TUT4, RIOX2, MARS1, CEMIP2, BUD23, UTP11,
RIOX1, MEAK7, GORAB, LIN28B, SP140, ZBTB14, REXO4, REXO2, MBD6, LRWD1, WDR33, RPS11, GNAI1, GNAI3, NFIB, TRIM68, PYDC2, SMARCA5, SMARCA4, SUB1, INO80B, INO80E, MAD2L1BP, BCL9L, KIT,
PYDC1, MLLT1, THUMPD3, GZF1, CDK5RAP3, DNAJC2, DNAJC5, AKAP8, WEE1, HDHD3, NHP2, NKRF, TAOK2, RRP36, ZNF174, RBBP5, RBM34, GTF3C3, ZZZ3, E2F8, E2F5, DDX46, DDX47, ZNF175, SF3B3,
CYB561A3, PPM1B, CCR2, NOP16, NOP10, ZMYND8, KDM4A, STK24, RNMT, TIMM13, PAK1IP1, XRN2, NUB1, GLI2, PPM1D, PPM1E, BCKDHB, RSL24D1, RGS22, PIK3CB, ORC4, ORC6, GLI3, COG7, RUNX3,
RERG, CDK7, CDK4, HAP1, UBLCP1, SUMO1, POLR2F, RBMX2, GRB2, RPL18, RPL19, CENPP, PODXL, ADAR, HSPB6, EID3, BAZ2A, ZNF771, MAK16, JAZF1, UBXN8, TMA16, KIF2A, GET4, SCD,
FEN1, RPL3, RPL5, RPL4, EEF1D, FOXJ2, HOXD9, CIPC, ABTB1, ZNF622, RPL7, BRWD1, RPP40, KIAA0319L, EDF1, VPS51, NOP14, RARA, KLF6, EMX1, WDR46, OARD1, CAMTA1, EWSR1, SNAPC3,
C2CD4A, PHF6, KRI1, SCGB1D1, DAB2, RBMY1J, SFR1, NEDD1, NANOG, SNAPC1, SNAPC5, UTP14A, GAR1, GTF3C1, SPATA2, FAM193B, CKAP5, MRPS15, CBX5, GNL3L, SLC29A2, UTP14C, NUP153, RORA, NMD3,
RREB1, SPTBN1, COIL, SPG11, SCAF11, RSAD2, NSUN5, TMEM179B, LEO1, PYCARD, NUFIP1, CDCA7L, SETMAR, SPATS2L, DOC2A, DEK, MRPS27, ACADVL, LETMD1, PYHIN1, MRPL40, DFFB, TCEA1, PLRG1, MYBBP1A,
ZNRF2, SYNE1, KLHL7, S100A13, DSN1, NUDT16, MAPKBP1, MXI1, DKC1, KDM7A, RSL1D1, MALT1, SMAD7, TRERF1, PHLDA1, NOP2, XPC, DHX9, ZC3H14, UTP3, RGS12, STON2, CNKSR3, PRUNE2, AEN,
TAF4B, NLE1, MNDA, MOB2, EXOSC10, POMT2, RDM1, EZR, ZNF415, PDHA2, PDHA1, ERCC6, RPAP2, RPAIN, PWP1, AFF4, MTX2, FANCG, COX7A2L, IFI35, MRPS9, RGS6, ELP3, BCL6, MACROD2,
NACC2, PDK3, LYAR, PTPN13, ERGIC2, TIMM44, VMP1, ARTN, FBL, KRR1, RAB33B, ZNF300, ACACA, NUCKS1, OTP, SAMD4A, MPHOSPH6, MPHOSPH8, DIAPH2, ILF3, MAP1S, FBXO11, TCOF1, ZNF146, MAD2L2,
NOAZFP, FBXL22, DDRGK1, ZNF593, CDCA8, UBTF, FAM111A, YY1AP1, HERC4, PRDM5, ZFP91, CEMIP, PINX1, CDKN2AIP, NRIP1, THAP1, RGCC, MRI1, BMS1, MTUS1, DDX24, MRPL13, ZNF274, ABCB8, AGER,
TXN2, CRADD, TSPYL1, RPL7A, FXR1, RABGEF1, NFKBIE, KATNBL1, IP6K1, PPID, LLPH, NAA50, SPTY2D1, USP36, ITGB4, MOB1B, DCTN3, PIDD1, TSR1, ARL2, RBM28, RASL11A, IP6K2, CENPH, DEAF1,
EN2, SNAI1, TWIST2, ELL3, POLR1D, POLR1B, TRAF4, GPRC5B, MAF1, SETD7, BTBD10, ARID5A, DDX54, DDX53, DGKQ, IDH3G, SDAD1, TOP2A, CCDC86, RNASE7, CD180, SMARCB1, ZFX, CSTB, SNX15,
SELENBP1, NLRP1, NLRP5, GLE1, ZNF397, ZNF641, TRMT10A, TXK, DCAF13, STAG2, UPF3B, AXIN1, MDN1, FILIP1, MNX1, TBL3, NFX1, SESN1, XPO6, XPO1, IQSEC1, DPH6, RPS3A, DDX23, RRP12,
NOVA1, RRP1B, TTC3, CHD7, CHD3, TERF1, MYSM1, TAX1BP3, DDX28, FBLIM1, ZNF692, URB1, URB2, PELP1, C1D, RBMY1D, RBMY1E, RBMY1F, RBMY1B, PLEKHM1, MYO10, MYO1E, MRPL23, RAD51, FTSJ3,
RXRB, CLN6, PRDM1, NWD1, HIRIP3, DCLRE1A, ANG, DHX33, INTS4, SURF2, UXT, LARP4B, NRXN1, TP53TG5, SPPL2A, KLLN, ETV6, ETV4, KDM5D, SURF6, MIF4GD, FHIT, NOP58, PAFAH1B2, CMPK1,
NIFK, STOX1, DDX5, SP100, GPER1, SPECC1, NOP56, NGDN, UBD, LONP1, ANKRD1, PTBP1, ZBED6, PARP1, NONO, PSPC1, NAT10, FGF18, TFIP11, IFI16, TULP3, WDFY3, USO1, AKAP11, ATXN1L,
DNAJC21, TRIM27, ARL14EP, WDR74, SNRPB2, WDFY1, TBCA, EXOSC8, EXOSC5, RNF138, EXOSC4, EXOSC7, EXOSC6, EXOSC1, EXOSC3, EXOSC2, EXOSC9, LIN28A, AGPAT5, KCTD1, SDHA, SMG6, GPRC5A, HOXB5, EIF3A,
GRWD1, CASK, GABRG3, HOMEZ, NOL11, PPP1R12A, CHP2, GEMIN2, DDX50, CPT2, CCNY, UCHL5, PTPN6, DDX55, NOL10, DDX56, CCNO, PM20D1, MYCN, DNAJB9, HMGB2, NOLC1, UTP23, RRP7A, FCF1,
TTF1, EIF4A3, CDC14A, CDC14C, WDR3, WDR36, NPM2, TENT4A, MRTO4, ADAD2, UPF3A, PDCD11, NOL12, ADARB2, RPP21, POLR1E, NOL6, HEATR1, ADAD1, SIRT1, PARP3, BNC1, GPATCH4, RRP8, ABT1,
RPP30, FLNA, NUSAP1, PWP2, NOP9, MPHOSPH10, RCL1, NSA2, LSM6, UTP18, FBLL1, UTP6, LOC102724159, FRG1, SUV39H1, ARHGAP33, IPPK
